# PMC3008185__F1

Organism: Homo sapiens
Source: Harmonizome dataset PFOCR Pathway Figure Associations 2023
Set type: pathway

Two-loop model of iADE (Pathway Figure Optical Character Recognition, )

Genes (9):
TH, STAT2, JAK1, TRAF3, STAT1, ISG15, TBK1, STAT3, JAK2

Study: PMC3008185
Link: https://pfocr.wikipathways.org/figures/PMC3008185__F1.html
